Organism: Arabidopsis thaliana
Source: Gene Ontology annotations
Aspect: biological process
Evidence codes: IBA biological aspect of ancestor; IEA electronic annotation; IGI genetic interaction; IMP mutant phenotype; NAS non-traceable author statement; TAS traceable author statement

Genes annotated directly (14):
- NRAMP5: acts upstream of or within, NAS PMID:11500563 | involved in, IEA
- MHX (magnesium/proton exchanger): involved in, IBA
- NRAMP4 (natural resistance associated macrophage protein 4): acts upstream of or within, TAS PMID:11500563 | involved in, IEA
- NRAMP3 (natural resistance-associated macrophage protein 3): acts upstream of or within, TAS PMID:11500563 | involved in, IEA
- AT2G04620 (zinc transporter-like protein): involved in, IBA
- MTPA1 (Cation efflux family protein): acts upstream of or within, IGI with SGD:S000004856, SGD:S000007260 PMID:30150315
- CAX2 (cation exchanger 2): acts upstream of or within, TAS PMID:11500563; IMP PMID:8710949
- NRAMP1 (natural resistance-associated macrophage protein 1): acts upstream of or within, TAS PMID:11500563 | involved in, IEA
- NRAMP6: acts upstream of or within, NAS PMID:11500563 | involved in, IEA
- IRT1 (iron-regulated transporter 1): acts upstream of or within, IMP PMID:21628566 | involved in, IEA
- AT3G12100 (Cation efflux family protein): involved in, IBA
- NRAMP2: acts upstream of or within, NAS PMID:11500563 | involved in, IEA
- FRD3 (MATE efflux family protein): involved in, IMP PMID:8754685
- HMA4: acts upstream of or within, IMP PMID:15498553 | involved in, IEA

Genes annotated directly: involved in, IEA (24):
MGT9, ZIP5, AT2G42950, ZIP12, ZIP4, AT3G20870, ZIP6, ZIP8, AT3G08650, AT1G29820, IAR1, AT2G04305, ZIP10, ZIP9, ZIP1, IRT3, ZIP7, ZIP11, EIN2, ZIP3, MGT6, ZIP2, IRT2, AT1G29830

Further genes annotated to more specific terms (256):
AT1G09575, SOS1, FER3, AT3G26670, ANNAT1, CNGC18, FRO2, AT5G66650, AT4G32060, AT4G13590, AT4G17580, AT3G58060, PLC1, AT5G02940, ABCI4, FER4, AT1G51610, FER1, GORK, RAN1, CNGC4, ccmFN1, FRO5, KEA1, GLR2.2,
GLR2.4, CCMFN2, GLR3.4, AT1G76800, APC3, AT3G25190, AT2G30160, KT2, COPT2, HMA1, CHX14, AT4G09640, KCO5, AT1G02260, AT2G07783, ABCI1, CNGC3, AT1G57610, AT4G02690, CAX5, KEA5, AT1G11960, AT4G31040, PEN3, AT1G64150,
Mfl1, FRO7, CAX9, CAX3, ACA7, AT1G71900, MEB1, CNGC16, CNGC1, CAX6, GLR3.5, TIC21, AtMT4b, PLC5, AT2G34020, AT1G34470, FRO8, ACA8, MGT7, HAK5, AT4G27850, AT1G60160, CNBT1, COPT5, ACA10,
GLR3.6, ECA3, ECA1, CNGC14, AT5G06660, FRO3, CCC1, MTP11, MGT10, KUP5, NHD1, FRO4, AT1G07030, KUP7, KCO6, KUP9, DND1, GLR2.5, AT1G29025, GLR2.3, MTM1, COPT6, KUP6, KCO2, ABCI5,
MTPB1, BIL4, CNGC13, NHX5, AT1G21140, GLR2.9, CNGC15, CNGC12, ACA1, PAA1, AT5G14880, AT5G09710, KEA4, ZIFL1, MGT3, AT4G14730, GLR2.1, AT5G36290, AT1G74770, AT3G63380, GLR2.8, NHD2, AT4G27870, CAX1, NHX3,
MGT5, BI1, DTX1, cemA, AT1G53210, SPIK, CNGC6, NRT1.5, AT2G23790, FRO6, OPT3, ATCHX13, BCB, AT1G07025, AT2G34030, APC1, AT1G18910, AT4G13800, GLR5, KUP3, AT5G06370, AT2G48020, MCA1, CNGC19, IREG1,
AT4G36820, KUP10, ABCG40, KT5, CIPK16, KAT3, AT5G43745, NHX8, CIPK23, KEA6, MTPA2, ZIF1, AT3G23870, AT3G22910, AT3G43630, AT3G46960, CHX23, AT5G09720, AT1G03070, AT1G25520, ACA4, GLR2.7, CNGC9, PLC9, KCO3,
PLC8, MGT4, GLR1.1, VIT1, ACA2, ACA11, GLR3.3, COPT3, KT2/3, CNGC11, CAX4, TPK4, CNGC7, CAX11, IREG2, AT3G55940, AT5G49960, GLR1.3, GLUR2, MGT1, GLR2.6, HMA2, YSL6, MCA2, AT2G40116,
ccb206, YSL4, COPT1, ATGLR1.2, ECA2, TRH1, HKT1, IREG3, AT1G29020, AT1G53760, CNGC10, GLR2, AT1G68650, KT1, FER2, HMA5, KUP11, FRO1, CNGC5, KAT1, ACA9, PLC2, AT5G53010, NHX4, KEA3,
COPT4, NHX6, PLC4, ECA4, AT5G11960, AT2G07768, KEA2, NHX2, AT3G12030, AT1G53030, CNGC8, MGT2, AT5G47130, PAA2, CHX21, APC2, CNGC17, MEB2, AT5G42610, NHX1, SKOR, TPC1, ZAT, AT4G15470, KAT2,
KCO1, GLR1.4, AT2G21120, AT4G38730, AT3G43660, AtMT4a

GO term: metal ion transport
The directed movement of metal ions, any metal ion with an electric charge, into, out of or within a cell, or between cells, by means of some agent such as a transporter or pore.
Identifier: GO:0030001
Parent terms: is a monoatomic cation transport
Child terms with annotated genes: transition metal ion transport (107); potassium ion transport (70); sodium ion transport (16); calcium ion transport (105); lithium ion transport (3); aluminum cation transport (1); lead ion transport (5); magnesium ion transport (22)
